Organism: Homo sapiens
Source: KEA3, PhosphoSitePlus 2021 library
Content: substrates from PhosphoSitePlus

Substrates (3):
CFTR, PPP1CA, PYGB

Kinase: LMTK2 (lemur tail kinase 2)
